immunodeficiency 71
Homo sapiens, Rat Genome Database disease ontology annotations

A combined immunodeficiency characterized by thrombocytopenia, impaired neutrophil and T-cell chemotaxis, impaired T-cell activation, and onset in infancy or early childhood of recurrent infections and inflammatory features that has material basis in homozygous or compound heterozygous mutation in the ARPC1B gene on chromosome 7q22.1.

Identifier: DOID:0112004
Synonyms: ARPC1B-RELATED CONDITION; IMD71; immunodeficiency-71 with inflammatory disease and congenital thrombocytopenia; platelet abnormalities with eosinophilia and immune-mediated inflammatory disease; PLTEID
Parent terms: is a autosomal recessive disease; is a combined immunodeficiency; is a blood platelet disease; is a Eosinophilia; is a Inflammation
Evidence codes: IAGP association of genotype and phenotype

Genes annotated directly (1):
- ARPC1B (actin related protein 2/3 complex subunit 1B): IAGP from ClinVar; IAGP from OMIM; IAGP from ClinVar PMID:17576681; 2 more
